Gene-disease associations from all sources, text mining included, DisGeNET
Organism: Homo sapiens

Tubulolobular carcinoma: PIK3CA
Tufted angioma of skin: GNA14
Tukel syndrome: TUBB3, KIF21A
Tumor Cell Mobility: MMP2, CDCP1, FSD1, FSD1L, MIR149
Tumor lysis syndrome (spontaneous): ALK
Tumor of dermis: CD34, TRPM1
Tumor of the Pineal Region: BRAF, CDK2, CHM, TP53
Tumor pain: SNAP25
Tumor-induced hypoglycemia: IGF2, GH1, IGFBP2, IGFBP6
Tumoral Calcinosis, Normophosphatemic, Familial: SAMD9
Tumour compression: CNTN3
Tumour rupture: KIT, PENK, SLC17A5, MUC16
Tunga penetrans infestation: WASH6P, WASHC1
Tunnel visual field constriction: IMPG2
Turcot Syndrome Type 1: MRC1
Turcot Syndrome Type 2: APC
Twelfth rib hypoplasia: KIAA0586, CSPP1
Twin placenta: FLT1, LEP
Twirling: BAX
Two carpal ossification centers present at birth: GPC4, GPC3
Two-raphe bicuspid aortic valve: FLNC
Tympanic Membrane Perforation: FGF2, FGFR1, IL6, VEGFA
Tympanosclerosis involving other combination of structures: ENPP1
Type 1 Duane Retraction Syndrome: MAFB, CHN1, SALL4
Type 1 Papillary Renal Cell Carcinoma: MET, PTEN, CHEK2, SMARCB1
Type 1 and type 2 muscle fiber minicore regions: RYR1, SELENON
Type 1 collagen overmodification: P3H1
Type 2 diabetes mellitus in nonobese: PDX1
Type 2 diabetes mellitus with periodontal disease: MMP8
Type 2 diabetes mellitus without complication: NQO1
Type 2 muscle fiber predominance: DYNC1H1
Type A Lymphomatoid Papulosis: TNFRSF8, TRBV20OR9-2
Type B Lymphomatoid Papulosis: TNFRSF8
Type B gastritis: FCER2, IGH
Type C Lymphomatoid Papulosis: TNFRSF8, NCAM1, TIA1
Type I Endometrial Adenocarcinoma: BAX, CTNNB1, TP53, KIAA1324
Type I familial incomplete male pseudohermaphroditism: MECP2
Type I hyperlipidaemia: LPL, LYPLA1
Type II Endometrial Adenocarcinoma: TP53, MTOR, PTEN
Type II hypersensitivity: FCGR2A
